Organism: Mus musculus
Source: Rat Genome Database disease ontology annotations
Evidence codes: IAGP association of genotype and phenotype; ISO sequence orthology

Genes annotated directly (3):
- Gatad2b (GATA zinc finger domain containing 2B): ISO from ClinVar PMID:25741868
- Podxl (podocalyxin-like): ISO from ClinVar PMID:26864383
- Prkn (parkin RBR E3 ubiquitin protein ligase): IAGP from MouseDO; ISO from OMIM; ISO from ClinVar PMID:10072423

Disease: Parkinson's disease 2
An early-onset Parkinson's disease that has material basis in mutation in the PRKN gene, which encodes parkin RBR E3 ubiquitin protein ligase, on chromosome 6q25.2-q27.
Identifier: DOID:0060368
Synonyms: autosomal recessive juvenile Parkinson's disease 2; autosomal recessive juvenile Parkinson disease 2; autosomal recessive Parkinson disease, early onset; early onset Parkinsonism with diurnal fluctuation; PARK2; PARK2-related disorders
Parent terms: is a autosomal recessive disease; is a early-onset Parkinson's disease; is a mitochondrial Parkinson's disease
